GO term: hydrolase activity, acting on acid anhydrides, in phosphorus-containing anhydrides
Species: Pseudomonas aeruginosa PAO1
Database: Gene Ontology annotations
Description: Catalysis of the hydrolysis of any acid anhydride which contains phosphorus.
Identifier: GO:0016818
Parent terms: is a hydrolase activity, acting on acid anhydrides
Child terms with annotated genes: pyrophosphatase activity (210)
Aspect: molecular function
Evidence codes: IBA biological aspect of ancestor; IEA electronic annotation

Genes annotated directly (1):
- PA3754 (hypothetical protein): enables, IBA

Genes annotated directly: enables, IEA (5):
- aspP (adenosine diphosphate sugar pyrophosphatase)
- PA1045 (ATP-dependent DNA helicase DinG)
- PA1866 (hypothetical protein)
- PA3272 (ATP-dependent DNA helicase)
- rppH

Further genes annotated to more specific terms (205):
rhl, PA4595, hisI, PA3019, PA4223, PA2972, secA, aotP, PA1792, PA1339, recD, braF, infB, PA2840, PA3365, prfC, PA2341, PA0860, PA4400, ftsE, hasD, bacA, PA2350, braG, dnaB,
PA5176, PA0603, PA4910, pvdE, ccmA, PA0716, nirQ, PA3187, uvrB, ureG, PA4862, tadA, htpG, PA1386, PA0184, PA4952, clpX, hisP, PA5567, dut, PA1662, PA4222, lepA, PA5074, PA3070,
ruvB, dnaK, PA2061, PA2945, tufA, PA4539, PA5210, PA3755, PA1425, PA1697, PA2677, mgtA, ffh, clpA, PA2435, aprD, PA1068, typA, PA1964, recG, phnC2, pilT, surE, PA2308, PA0136,
PA3228, PA4037, PA5376, PA1113, PA4358, era, PA3254, tadZ, PA4861, PA1876, rep, pilB, PA3447, PA1549, PA3838, obg, PA5503, PA4438, PA3920, PA1823, PA0935, uvrD, PA2625, PA2942, PA2987,
PA3961, uvrA, PA0326, PA4873, PA1527, PA2725, PA4064, PA4789, PA5252, PA3376, PA0779, selB, PA0954, PA2812, fleN, PA3219, PA4909, znuC, hisE, apaH, PA4506, PA4461, PA2353, flhF, ftsY,
PA4282, PA4456, priA, clpB, PA4192, hscA, wzt, msbA, lon, PA0206, PA5209, cysA, PA4706, PA4594, PA0657, ftsH, fliI, PA1256, PA3212, kdpB, pvdT, ftsZ, rbsA, PA0073, PA4143,
PA0168, PA3937, ppa, PA5094, PA2857, nosF, ppx, PA0459, PA3375, modC, hslU, fusA1, PA3538, cysN, PA1429, clpV1, xcpR, PA4322, PA2371, PA5037, PA3442, PA0428, pstB, mutL, PA4505,
potA2, PA5152, PA3690, PA5231, PA0387, PA4943, PA2613, PA0787, recB, PA4673, PA2329, PA1759, PA1807, PA2707, minD, PA2912, PA2294, spuF, PA3481, PA3891, PA4478, PA3514, fepC, PA0686, PA3672,
PA3728, PA3314, fusA2, PA2408, PA2875
